mir449a
Homo sapiens, Harmonizome dataset GeneRIF Biological Term Annotations

Set type: biological term
Association: gene-biological term associations from literature-supported statements describing functions of genes
Measurement: association by literature curation

Genes (12):
MET, LEF1, CCND1, HDAC1, SOX9, MIR449B, BCL2, NOTCH1, MIR449A, RB1, E2F3, E2F1
